microRNA set: ZFP91-CNTF
Species: Homo sapiens
Database: miEAA, NPInter mature

microRNAs (4):
hsa-miR-3119, hsa-miR-205-3p, hsa-miR-3188, hsa-miR-1243
